Organism: Homo sapiens
Source: Harmonizome dataset HMDB Metabolites of Enzymes
Set type: metabolite
Association: protein-metabolite associations by manual literature curation
Measurement: association by literature curation

Genes (34):
- APOA1 (apolipoprotein A1)
- APOA4 (apolipoprotein A4)
- APOA5 (apolipoprotein A5)
- APOB (apolipoprotein B)
- APOC3 (apolipoprotein C3)
- APOE (apolipoprotein E)
- CD36 (CD36 molecule (CD36 blood group))
- CEL (carboxyl ester lipase)
- CES1 (carboxylesterase 1)
- CETP (cholesteryl ester transfer protein)
- CPT1A (carnitine palmitoyltransferase 1A)
- CPT1B (carnitine palmitoyltransferase 1B)
- CPT2 (carnitine palmitoyltransferase 2)
- DGAT1 (diacylglycerol O-acyltransferase 1)
- DGAT2 (diacylglycerol O-acyltransferase 2)
- LIPA (lipase A, lysosomal acid type)
- LIPC (lipase C, hepatic type)
- LIPE (lipase E, hormone sensitive type)
- LIPF (lipase F, gastric type)
- LIPG (lipase G, endothelial type)
- LPL (lipoprotein lipase)
- MGLL (monoglyceride lipase)
- MOGAT1 (monoacylglycerol O-acyltransferase 1)
- MOGAT2 (monoacylglycerol O-acyltransferase 2)
- MOGAT3 (monoacylglycerol O-acyltransferase 3)
- MTTP (microsomal triglyceride transfer protein)
- P4HB (prolyl 4-hydroxylase subunit beta)
- PLB1 (phospholipase B1)
- PNLIP (pancreatic lipase)
- PNLIPRP1 (pancreatic lipase related protein 1)
- PNLIPRP2 (pancreatic lipase related protein 2 (gene/pseudogene))
- PNPLA3 (patatin like domain 3, 1-acylglycerol-3-phosphate O-acyltransferase)
- PNPLA4 (patatin like domain 4, phospholipase and triacylglycerol lipase)
- SLC27A1 (solute carrier family 27 member 1)

Gene list: TG(22:1(13Z)/20:4(5Z,8Z,11Z,14Z)/20:4(5Z,8Z,11Z,14Z))
Link: http://www.hmdb.ca/metabolites/HMDB51737
